Relations of Homo sapiens PRR22 in curated interaction databases, through Pathway Commons

PRR22 interacts with CDC23 (BioGRID) [PMID 32296183]; COX5B (BioGRID) [PMID 32296183]; CREB5 (BioGRID) [PMID 32296183]; CRYBA2 (BioGRID) [PMID 32296183]; CRYBA4 (BioGRID) [PMID 25910212]; CYSRT1 (BioGRID) [PMID 32296183]; DDI1 (BioGRID) [PMID 33961781]; DDX39A (BioGRID) [PMID 32393512]; DOK6 (BioGRID) [PMID 32296183]; FAM50B (BioGRID) [PMID 33961781]; FOXH1 (BioGRID) [PMID 32296183]; GPS2 (BioGRID) [PMID 32296183]; GRB2 (BioGRID) [PMID 25416956, 32296183]; HGS (BioGRID) [PMID 32296183]; HNRNPF (BioGRID) [PMID 32296183]; KCTD7 (BioGRID) [PMID 32296183]; KRT8 (IntAct) [PMID 30021884]; KRTAP26-1 (BioGRID) [PMID 32296183]; MKRN3 (BioGRID) [PMID 32296183]; NELFA (BioGRID) [PMID 25416956, 32296183]; OTX1 (BioGRID) [PMID 32296183]; PATZ1 (BioGRID) [PMID 32296183]; PPIL1 (BioGRID) [PMID 25416956]; SMYD1 (BioGRID) [PMID 32296183]; SNRPB (BioGRID) [PMID 32296183].
PRR22 interacts with TFAP2D (BioGRID) [PMID 32296183]; TNS2 (BioGRID) [PMID 32296183]; TRAPPC6A (BioGRID) [PMID 32296183]; UFSP1 (BioGRID) [PMID 32296183]; VGLL3 (BioGRID) [PMID 32296183].